Organism: Rattus norvegicus
Source: Rat Genome Database Pathway Ontology annotations
Evidence codes: IEA electronic annotation

Genes annotated directly (2):
- Ccnb1 (cyclin B1): IEA
- Cdk1 (cyclin-dependent kinase 1): IEA

Pathway: G2/M DNA replication checkpoint pathway
Those pathways that assure the genome is replicated only once per cell cycle. The checkpoints control for damaged and un-replicated DNA. Un-replicated DNA signals to block the cell cycle from proceeding. The mechanism by which the cell detects un-replicated DNA is not known.
Identifier: PW:0000385
Parent terms: is a G2/M checkpoint pathway
